Organism: Homo sapiens
Source: ChEA3 tissue library, innate immunity
Content: genes co-expressed with the factor in samples of this tissue

Co-expressed genes (300):
KCNA7, ZNF726, ZNF626, ZNF99, EYS, ZNF426, KIR3DX1, PCDHGA8, STMND1, ZNF891, ADGRD2, KLB, YWHAQP5, USHBP1, EML6, IZUMO2, ZNF665, GTF2IRD2, ABRAXAS1, SACK1F, THAP5, FSD2, PCDHB11, HYKK, ZNF765,
PLPP2, ZNF490, RP11-44D5.1, TRIM73, RP11-1348G14.1, ADRA1A, ATP1A4, ZNF383, GCNT3, GRM6, RPS6P20, AC111200.2, OPRD1, TRMT10B, CFAP97D1, ZNF556, ICA1L, ZNF850, RSPH10B, PAEP, SLCO1A2, CD160, RP11-307A17.2, SLFN12L, SLC27A5,
TSPAN10, KIN, EFCAB11, NUGGC, INMT, ZRANB3, CTB-167G5.6, MYCBPAP, CATSPERG, CFAP221, PKD1L2, ZNF969P, PTGES3L, RSPH10B2, PDE6A, RBM20, MPLKIP, GYG2P1, SPIRE2, CTD-2521M24.4, C8orf34, AP4S1, SLC26A8, MIER1, C6orf132,
PDE4C, PLA2R1, ZNF660, DNAH2, CCNB3P1, C2orf81, ZNF430, CHST6, CHRM5, ZBTB3, POTEC, ZNF674, TCF23, SEC14L6, ZNF829, FKBP9P1, FAM9B, ARL17B, OR7D2, SLC5A5, NANOG, NOL9, KLRD1, TMEM40, ELAPOR1,
LYPD5, ASB4, CHAF1B, PATJ, CCR4, SCNN1A, RPS6KA5, CYP27C1, RASSF6, LRRC74B, MANSC1, ALG14, ANKS4B, CABP4, ZNF493, ZNF439, ZNF527, DNAJC22, NWD1, VSIG1, FAM221A, MRPS17P1, NPFFR1, DMAC2L, LETM2,
MOBP, METTL8, ETFBKMT, SPINK9, EFCAB12, PGCKA1, NUP42, NLRP8, RP11-570L14.1, ZNF273, BCAS1, TMEM116, RP11-111M22.2, TYW5, FAM153CP, EFCAB6, PGBD4, WDR31, ADGRF1, C6orf141, SCRG1, GALR1, KCNV1, TYRO3, TRIM72,
FOXL2NB, GDPGP1, CA5A, WFDC1, PCDHB1, AP005901.1, ZNF766, ZNF716, NIFKP4, RASEF, UBE2Q2P1, RP11-382D8.5, LRRC57, HTN1, SPP2, KLK11, POLN, SENP5, TRAPPC2, MTO1, CCDC83, C4BPB, PGM5P2, MMS22L, CFAP92,
GPLD1, C2orf15, MGAT4C, CYP4F8, MOGAT3, HINFP, SLC9A4, RAD51D, AL354828.2, KCNE4, RP11-9J18.1, PSMG4, ZBTB8B, CTC-281F24.3, ERVMER34-1, ZNF549, ZNF793, POU2AF1, ZBTB8A, ASPA, ZNF321P, STAP2, CACNA1D, LINC02898, RP11-52B19.10,
ABHD1, DENND2C, KLC3, CFHR1, NCMAP, AC129778.2, CTCFL, C12orf60, FUT2, RNFT2, AC009060.1, TPD52L1, HSD17B2, ZC3H12B, MTFMT, RP11-34P1.1, TTPAL, BNIP3P28, RBM22P2, MCF2L2, AP1S3, AL353662.1, DIPK2B, DAND5, VSTM4,
NMUR1, CFAP107, GANC, LIPH, KCNK3, ZNF562, RP11-526A4.1, RP11-58E21.1, RP5-994D16.11, SFXN2, BTNL9, TOGARAM2, ACSBG1, CDH12, PPP1R13L, RP11-231P20.2, AL023875.1, SLC35E3, RP11-551L14.4, CTD-2554C21.2, AC007326.1, MORN3, SPATA6L, ZYG11A, CYP1A2,
GSTO2, ZNF557, RP11-169L17.3, RPSAP36, USP8, MYLK3, RP13-130D24.1, CYB5R5, SLC25A16, OLA1P3, CCL28, HOGA1, CYP2C9, AFG2A, DEPDC4, ZNF429, ABO, ZNF480, SAG, PRR19, ZNF506, ZNF26, ZC3H8, AC073333.1, CRX,
RP11-15G8.1, TRIML2, NEK5, RP11-444E17.6, C2CD3, HERC2P4, MEIOC, ARHGAP28, MRPL48, GABPB2, TERB1, RPUSD4, CTB-134H23.3, SLC1A6, PROM2, AC073065.3, FBXL18, CDKL1, KLK2, ASB3, EXPH5, EFCAB3, LRRC2, ACSM2B, AICDA

Transcription factor: ZNF583 (zinc finger protein 583)
